Organism: Mus musculus
Source: Rat Genome Database disease ontology annotations
Evidence codes: EXP inferred from experiment; IEP expression pattern; IMP mutant phenotype; ISO sequence orthology

Genes annotated directly (143):
- Mir665 (microRNA 665): ISO from CTD PMID:20643829
- Grk3 (G protein-coupled receptor kinase 3): ISO PMID:23727505
- Srcin1 (SRC kinase signaling inhibitor 1): ISO from CTD PMID:27506785
- Htr2a (5-hydroxytryptamine (serotonin) receptor 2A): ISO from ClinVar; ISO from CTD PMID:11259563
- Crh (corticotropin releasing hormone): ISO from CTD PMID:10516337; ISO PMID:12782395
- Snca (synuclein, alpha): ISO PMID:12684441; ISO from CTD PMID:18055133
- Mir148b (microRNA 148b): ISO from CTD PMID:20643829
- Htr1a (5-hydroxytryptamine (serotonin) receptor 1A): ISO from CTD PMID:11853856
- Npy (neuropeptide Y): ISO from CTD PMID:19063928
- Npy2r (neuropeptide Y receptor Y2): ISO from CTD PMID:18828811
- Gcc1 (golgi coiled coil 1): ISO from CTD PMID:17205118
- Ntrk2 (neurotrophic tyrosine kinase, receptor, type 2): ISO from CTD PMID:20826313
- Fyn (Fyn proto-oncogene, Src family tyrosine kinase): ameliorates, IMP PMID:35185557
- Mir301b (microRNA 301b): ISO from CTD PMID:20643829
- Sncg (synuclein, gamma): ISO PMID:20579003
- Mir186 (microRNA 186): ISO from CTD PMID:20643829
- Creb1 (cAMP responsive element binding protein 1): ISO from CTD PMID:11717377
- Hcrtr1 (hypocretin (orexin) receptor 1): ISO from CTD PMID:16357203
- Mir380 (microRNA 380): ISO from CTD PMID:20643829
- Smad3 (SMAD family member 3): ISO from CTD PMID:27422367
- Tenm3 (teneurin transmembrane protein 3): ISO from CTD PMID:18438686
- Gabrg2 (gamma-aminobutyric acid type A receptor, subunit gamma 2): ISO from CTD PMID:22253714
- Mir136 (microRNA 136): ISO from CTD PMID:20643829
- Mir154 (microRNA 154): ISO from CTD PMID:20643829
- Smarca4 (SWI/SNF related, matrix associated, actin dependent regulator of chromatin, subfamily a, member 4): ISO from CTD PMID:27422367
- Prmt9 (protein arginine methyltransferase 9): IEP PMID:27506785
- Camk4 (calcium/calmodulin-dependent protein kinase IV): ISO from CTD PMID:19001277
- Gpsm1 (G-protein signalling modulator 1 (AGS3-like, C. elegans)): ISO from CTD PMID:15091342
- Mir500 (microRNA 500): EXP from CTD PMID:20643829
- Klhl5 (kelch-like 5): ISO from CTD PMID:18438686
- Manea (mannosidase, endo-alpha): ISO from CTD PMID:18438686
- Esr2 (estrogen receptor 2 (beta)): ISO from CTD PMID:17133264
- Rhoa (ras homolog family member A): ISO from CTD PMID:30158054
- Comt (catechol-O-methyltransferase): ISO from CTD PMID:18704099
- Grm5 (glutamate receptor, metabotropic 5): ISO from CTD PMID:20826661
- Prmt5 (protein arginine N-methyltransferase 5): IEP PMID:27506785
- Ces2h (carboxylesterase 2H): ISO from CTD PMID:19710369
- Hdac4 (histone deacetylase 4): ISO from CTD PMID:17988634
- Fryl (FRY like transcription coactivator): IEP PMID:27506785
- Drd3 (dopamine receptor D3): ISO from CTD PMID:10523822
- Pdyn (prodynorphin): ISO PMID:11992566; ISO from CTD PMID:16184603; ISO PMID:24816773; 1 more
- Grk5 (G protein-coupled receptor kinase 5): ISO PMID:23727505
- Abat (4-aminobutyrate aminotransferase): treatment, ISO PMID:22128851
- Fdft1 (farnesyl diphosphate farnesyl transferase 1): ISO from CTD PMID:17205118
- Grk2 (G protein-coupled receptor kinase 2): ISO PMID:23727505
- Drd1 (dopamine receptor D1): ISO from CTD PMID:15295029
- Mir384 (microRNA 384): ISO from CTD PMID:20643829
- Mir212 (microRNA 212): ISO from CTD PMID:20613834
- Ghrl (ghrelin): ISO from CTD PMID:17407494
- Oprm1 (opioid receptor, mu 1): ISO from CTD PMID:12815747
- Cfl1 (cofilin 1, non-muscle): ISO PMID:27018876
- Mir337 (microRNA 337): ISO from CTD PMID:20643829
- Grin1 (glutamate receptor, ionotropic, NMDA1 (zeta 1)): ISO from CTD PMID:16014726
- Avp (arginine vasopressin): susceptibility, ISO PMID:24766650
- Bdnf (brain derived neurotrophic factor): ISO from CTD PMID:14973246 | severity, ISO PMID:23583595 | susceptibility, ISO PMID:23583595
- Nr3c2 (nuclear receptor subfamily 3, group C, member 2): susceptibility, ISO PMID:24766650
- Drd2 (dopamine receptor D2): ISO from CTD PMID:10900248; ISO PMID:18284941
- Gdnf (glial cell line derived neurotrophic factor): ISO from CTD PMID:14622243
- Slc6a3 (solute carrier family 6 (neurotransmitter transporter, dopamine), member 3): ISO from CTD PMID:11320258
- Mapk3 (mitogen-activated protein kinase 3): ISO from CTD PMID:20692647
- Syt13 (synaptotagmin XIII): ISO from CTD PMID:18438686
- Jund (jun D proto-oncogene, AP-1 transcription factor subunit): ISO from CTD PMID:17898221
- Fosb (Fos B proto-oncogene, AP-1 transcription factor subunit): ISO from CTD PMID:12657709
- Mir138-1 (microRNA 138-1): ISO from CTD PMID:20643829
- Prmt6 (protein arginine N-methyltransferase 6): ISO from CTD PMID:27506785 | treatment, IMP PMID:27506785; ISO PMID:27506785
- Crhr1 (corticotropin releasing hormone receptor 1): ISO PMID:12576179; ISO from CTD PMID:19339610
- Ngf (nerve growth factor): ISO from CTD PMID:17715210
- Prl (prolactin): ISO from CTD PMID:15064918
- Scarb1 (scavenger receptor class B, member 1): ISO from CTD PMID:17205118
- Mir324 (microRNA 324): ISO from CTD PMID:20643829
- Galr1 (galanin receptor 1): susceptibility, ISO PMID:24766650
- Oprk1 (opioid receptor, kappa 1): ISO from CTD PMID:18575850
- Homer1 (homer scaffolding protein 1): ISO from CTD PMID:16160706
- Crhbp (corticotropin releasing hormone binding protein): ISO from CTD PMID:17437087 | susceptibility, ISO PMID:24766650
- Mir130a (microRNA 130a): ISO from CTD PMID:20643829
- Ice2 (interactor of little elongation complex ELL subunit 2): ISO from CTD PMID:18438686
- Grm2 (glutamate receptor, metabotropic 2): ISO PMID:28700935
- Calm2 (calmodulin 2): ISO from CTD PMID:17205118
- Ces1d (carboxylesterase 1D): ISO from CTD PMID:12679808
- Homer2 (homer scaffolding protein 2): ISO from CTD PMID:15545022
- Egr1 (early growth response 1): ISO from CTD PMID:16157275 | treatment, ISO PMID:21309948; ISO PMID:25309368
- Mxd1 (MAX dimerization protein 1): ameliorates, IEP PMID:27506785
- Cartpt (CART prepropeptide): ISO from CTD PMID:20886038
- Gad1 (glutamate decarboxylase 1): ISO from CTD PMID:22253714
- Htr1b (5-hydroxytryptamine (serotonin) receptor 1B): ISO from CTD PMID:17509084
- Usp46 (ubiquitin specific peptidase 46): IEP PMID:27506785
- Rps6ka5 (ribosomal protein S6 kinase A5): ISO from CTD PMID:16339038
- Gabra2 (gamma-aminobutyric acid type A receptor subunit alpha 2): ISO from CTD PMID:19833324
- Lrrc7 (leucine rich repeat containing 7): ISO from CTD PMID:18438686
- Runx2 (runt related transcription factor 2): ISO from CTD PMID:30158054
- Ccser1 (coiled-coil serine rich 1): ISO from CTD PMID:18438686
- Mir467b (microRNA 467b): EXP from CTD PMID:20643829
- Nps (neuropeptide S): ISO from CTD PMID:19339610
- Hdac5 (histone deacetylase 5): ISO from CTD PMID:17988634
- Mir137 (microRNA 137): ISO from CTD PMID:20643829
- Arc (activity regulated cytoskeletal-associated protein): ISO from CTD PMID:18311559
- Mir488 (microRNA 488): ISO from CTD PMID:20643829
- Mir376a (microRNA 376a): EXP from CTD PMID:20643829
- Mir544 (microRNA 544): EXP from CTD PMID:20643829
- Atp9b (ATPase, class II, type 9B): ISO from CTD PMID:18438686
- Prmt8 (protein arginine N-methyltransferase 8): IEP PMID:27506785
- Slc6a4 (solute carrier family 6 (neurotransmitter transporter, serotonin), member 4): ISO from CTD PMID:11320258 | susceptibility, ISO PMID:20838391
- Hcrt (hypocretin): ISO from CTD PMID:16357203
- Gad2 (glutamic acid decarboxylase 2): ISO from CTD PMID:22253714
- Pomc (pro-opiomelanocortin-alpha): ISO from CTD PMID:11750770
- Ehmt2 (euchromatic histone lysine N-methyltransferase 2): ISO from CTD PMID:20056891
- Mecp2 (methyl CpG binding protein 2): ISO from CTD PMID:20711185 | treatment, ISO PMID:20711185
- Ago2 (argonaute RISC catalytic subunit 2): ISO from CTD PMID:20643829
- Cdk5 (cyclin dependent kinase 5): IMP PMID:11268215
- Gria2 (glutamate receptor, ionotropic, AMPA2 (alpha 2)): ISO from CTD PMID:18945913
- Prmt1 (protein arginine N-methyltransferase 1): IEP PMID:27506785
- Smad5 (SMAD family member 5): ISO from CTD PMID:30158054
- Dnah8 (dynein, axonemal, heavy chain 8): ISO from CTD PMID:18438686
- Mir376c (microRNA 376c): ISO from CTD PMID:20643829
- Camk2a (calcium/calmodulin-dependent protein kinase II alpha): ISO from CTD PMID:14725635
- Tacr3 (tachykinin receptor 3): ISO from CTD PMID:18422838
- Lhb (luteinizing hormone beta): ISO from CTD PMID:12893845
- Prmt2 (protein arginine N-methyltransferase 2): IEP PMID:27506785
- Gphn (gephyrin): ISO from CTD PMID:22253714
- Cobll1 (Cobl-like 1): IEP PMID:27506785
- Fgf2 (fibroblast growth factor 2): ISO from CTD PMID:19014962
- Smurf1 (SMAD specific E3 ubiquitin protein ligase 1): ISO from CTD PMID:30158054
- Sigmar1 (sigma non-opioid intracellular receptor 1): ISO from CTD PMID:12736327
- Camk2b (calcium/calmodulin-dependent protein kinase II, beta): ISO from CTD PMID:17205118
- Nr3c1 (nuclear receptor subfamily 3, group C, member 1): ISO from CTD PMID:12805318
- Cckbr (cholecystokinin B receptor): ISO from CTD PMID:9922984
- Crhr2 (corticotropin releasing hormone receptor 2): ISO from CTD PMID:17437087
- Mir369 (microRNA 369): ISO from CTD PMID:20643829
- Npsr1 (neuropeptide S receptor 1): treatment, ISO PMID:22982682
- Fos (Fos proto-oncogene, AP-1 transcription factor subunit): ISO PMID:14741756; ISO from CTD PMID:17276011
- Cnr1 (cannabinoid receptor 1): ISO from CTD PMID:16314880
- Gria1 (glutamate receptor, ionotropic, AMPA1 (alpha 1)): ISO from CTD PMID:14684464
- Htr3b (5-hydroxytryptamine (serotonin) receptor 3B): susceptibility, ISO PMID:20838391
- Smad1 (SMAD family member 1): ISO from CTD PMID:30158054
- Bche (butyrylcholinesterase): ISO from CTD PMID:18292872
- Chrm5 (cholinergic receptor, muscarinic 5): ISO from CTD PMID:13130510
- Slc1a2 (solute carrier family 1 (glial high affinity glutamate transporter), member 2): ISO from CTD PMID:19625514
- Calm1 (calmodulin 1): ISO from CTD PMID:17205118
- Mapk1 (mitogen-activated protein kinase 1): ISO from CTD PMID:16407894
- Tyk2 (tyrosine kinase 2): ISO from CTD PMID:18438686
- Gabbr1 (gamma-aminobutyric acid type B receptor subunit 1): ISO from CTD PMID:22253714
- Ilk (integrin linked kinase): ISO from CTD PMID:18702665
- Mir181a-1 (microRNA 181a-1): ISO from CTD PMID:20643829

Further genes annotated to more specific terms (39):
Per2 Rabep2 Ankk1 Tlr2 Oprd1 Clock Nsf Grin2b Mb Pnoc Chrna6 Cnr2 Bmal1 Per1 Napepld Htr2c Sirt2 Gstp1 Cry1 Fkbp5 Chrnb3 Oprl1 Sirt1 Tph2 Ccl5
Chrna3 Acvr2a Htr3a Npas2 Cd40lg Dagla Ppbp Gabrd Trpv1 Npy1r Chrna5 Chrnb4 Faah Mgll

Disease: Cocaine-Related Disorders
Disorders related or resulting from use of cocaine.
Identifier: DOID:9005632
Synonyms: cocaine-related disorder
Parent terms: is a substance-related disorder
Child terms with annotated genes: cocaine abuse (39); cocaine dependence (67)
